MP_ABNORMAL_BLINKING
Mus musculus, MSigDB 2026.2.Mm, Mammalian Phenotype Ontology

anomaly in the normal reflex of closing the eyes frequently and rapidly

Exact source: MP:0001993

Members (8):
- Awat1 (acyl-CoA wax alcohol acyltransferase 1)
- Awat2 (acyl-CoA wax alcohol acyltransferase 2)
- Far2 (fatty acyl CoA reductase 2)
- Hdac4 (histone deacetylase 4)
- Kcna1 (potassium voltage-gated channel, shaker-related subfamily, member 1)
- Kcnma1 (potassium large conductance calcium-activated channel, subfamily M, alpha member 1)
- Nrtn (neurturin)
- Tnfrsf14 (tumor necrosis factor receptor superfamily, member 14 (herpesvirus entry mediator))
